Organism: Homo sapiens
Source: Probes & Drugs

Targets (7):
- AVPR1B (arginine vasopressin receptor 1B): cellular pActivity 4.42
- CYP2C19 (cytochrome P450 family 2 subfamily C member 19): biochemical pActivity 4.96
- AVPR1A (arginine vasopressin receptor 1A): cellular pActivity 5.54
- AVPR2 (arginine vasopressin receptor 2): cellular pActivity 4.49
- KCNH2 (potassium voltage-gated channel subfamily H member 2): biochemical pActivity 4.8
- OXTR (oxytocin receptor): antagonist; cellular pActivity 7.82
- CYP3A4 (cytochrome P450 family 3 subfamily A member 4): biochemical pActivity 4.7

Compound: SHR1653
